Organism: Macaca mulatta
Source: Gene Ontology annotations
Aspect: biological process
Evidence codes: IBA biological aspect of ancestor; IEA electronic annotation

Genes annotated directly (5):
- CARD11 (caspase recruitment domain family member 11): involved in, IEA
- LARP1 (La ribonucleoprotein 1, translational regulator): involved in, IEA
- MLST8 (MTOR associated protein, LST8 homolog): involved in, IEA
- MTOR (mechanistic target of rapamycin kinase): involved in, IBA; IEA
- RPTOR (regulatory associated protein of MTOR complex 1): involved in, IEA; IBA

Genes annotated directly: involved in, IBA (7):
RPS6KA1, RPS6KA2, RPS6KA3, RPS6KA4, RPS6KA5, RPS6KA6, RPS6KB2

GO term: TORC1 signaling
A series of intracellular molecular signals mediated by TORC1; TOR (target of rapamycin) in complex with at least Raptor (regulatory-associated protein of TOR), or orthologs of, and other signaling components.
Identifier: GO:0038202
Synonyms: TORC1 signal transduction
Parent terms: is a TOR signaling
